microRNA set: CMP-N-acetylneuraminate transmembrane transport (GO:0015782)
Species: Mus musculus
Database: miEAA, GO Annotations indirect mature

microRNAs (10):
- mmu-miR-142a-5p
- mmu-miR-183-5p
- mmu-miR-205-5p
- mmu-miR-340-5p
- mmu-miR-344d-3p
- mmu-miR-344e-3p
- mmu-miR-377-3p
- mmu-miR-410-3p
- mmu-miR-692
- mmu-miR-712-5p
